Organism: Homo sapiens
Source: Alliance of Genome Resources disease annotations
Evidence codes: IAGP association of genotype and phenotype

Associated genes (1):
- FGF13 (fibroblast growth factor 13): implicated, IAGP

Disease: developmental and epileptic encephalopathy 90
A developmental and epileptic encephalopathy characterized by onset of refractory seizures in the first days or months of life that has material basis in hemizygous or heterozygous mutation in the FGF13 gene on chromosome Xq26.
Identifier: DOID:0070381
Synonyms: DEE90
Parent terms: is a early infantile epileptic encephalopathy; is a X-linked monogenic disease; is a developmental and epileptic encephalopathy
